Organism: Homo sapiens
Source: GeneSigDB
Tissue: Breast
Study organism: Human
Platform: Research_Genetics
Source paper: PMID 17428335, tableS5d1

Genes (21):
- AARS1 (alanyl-tRNA synthetase 1)
- BRCA2 (BRCA2 DNA repair associated)
- CD3D (CD3 delta subunit of T-cell receptor complex)
- DHRS4 (dehydrogenase/reductase 4)
- GALK1 (galactokinase 1)
- GMFB (glia maturation factor beta)
- GNAS (GNAS complex locus)
- GREM1 (gremlin 1, DAN family BMP antagonist)
- GTPBP4 (GTP binding protein 4)
- HPN (hepsin)
- HSPE1 (heat shock protein family E (Hsp10) member 1)
- HSPH1 (heat shock protein family H (Hsp110) member 1)
- KIFAP3 (kinesin associated protein 3)
- LTBR (lymphotoxin beta receptor)
- MAD2L1 (mitotic arrest deficient 2 like 1)
- NRG1 (neuregulin 1)
- SLC9A3 (solute carrier family 9 member A3)
- TAL1 (TAL bHLH transcription factor 1, erythroid differentiation factor)
- TIMP2 (TIMP metallopeptidase inhibitor 2)
- YWHAQ (tyrosine 3-monooxygenase/tryptophan 5-monooxygenase activation protein theta)
- ZNF217 (zinc finger protein 217)

Signature: Breast_Korkola07_22genes-OverlapGenes
Additional File 5d-One excel file listing the gene sets derived from PAM  SAM  a correlation based technique  and the overlapping gene list. Available under cDNA clones and gene identifiers in UCSF prediction sets [36]. cDNA clones and gene identifiers in UCSF predictive gene sets - Overlap between 3 methods (SAM  PAM  Correlations)
